Gene list: negative regulation of stress-activated MAPK cascade (GO:0032873)
Species: Drosophila melanogaster
Database: FlyEnrichr library GO Biological Process 2018
Set type: genes annotated to a Gene Ontology biological process

Genes (22):
alph, cpa, cpb, ebi, flw, ics, JMJD6, Mnn1, N, park, peb, PGRP-LF, PpV, Ptp61F, puc, Rala, raw, Sac1, SkpA, stck, Urm1, Usp5
